Organism: Xenopus laevis
Source: Alliance of Genome Resources disease annotations
Evidence codes: IEA electronic annotation

Associated genes (1):
- guf1.L (GTP binding elongation factor GUF1 L homeolog): implicated via orthology, IEA based on GUF1 (Hsa)

Disease: developmental and epileptic encephalopathy 40
A developmental and epileptic encephalopathy that has material basis in homozygous or compound heterozygous mutation in the GUF1 gene on chromosome 4p12.
Identifier: DOID:0080427
Synonyms: DEE40; early infantile epileptic encephalopathy 40; EIEE40; GUF1-RELATED CONDITION
Parent terms: is a early infantile epileptic encephalopathy; is a autosomal recessive disease; is a developmental and epileptic encephalopathy
